Gene list: Fetal Development-L2-Heart-SATB2 LRRC7 Positive Cells
Species: Homo sapiens
Database: Enrichr library Azimuth 2023
Set type: marker genes of a cell type
Resource: https://azimuth.hubmapconsortium.org/

Genes (9):
- ARPP21 (cAMP regulated phosphoprotein 21)
- CDK5R1 (cyclin dependent kinase 5 regulatory subunit 1)
- FABP7 (fatty acid binding protein 7)
- GRIN2B (glutamate ionotropic receptor NMDA type subunit 2B)
- LRRC7 (leucine rich repeat containing 7)
- NEUROD2 (neuronal differentiation 2)
- NKAIN2 (sodium/potassium transporting ATPase interacting 2)
- RBFOX1 (RNA binding fox-1 homolog 1)
- SATB2 (SATB homeobox 2)
